microRNA set: INSIG2
Species: Homo sapiens
Database: miEAA, miRTarBase mature

microRNAs (32):
- hsa-miR-1277-5p
- hsa-miR-142-3p
- hsa-miR-190a-3p
- hsa-miR-2110
- hsa-miR-2115-3p
- hsa-miR-223-5p
- hsa-miR-335-3p
- hsa-miR-335-5p
- hsa-miR-3622a-3p
- hsa-miR-3622b-3p
- hsa-miR-373-3p
- hsa-miR-375-3p
- hsa-miR-4271
- hsa-miR-4471
- hsa-miR-4517
- hsa-miR-455-3p
- hsa-miR-4667-5p
- hsa-miR-4700-5p
- hsa-miR-4725-3p
- hsa-miR-5011-5p
- hsa-miR-511-3p
- hsa-miR-5583-3p
- hsa-miR-574-5p
- hsa-miR-6516-5p
- hsa-miR-6765-3p
- hsa-miR-6780b-5p
- hsa-miR-6852-5p
- hsa-miR-6867-5p
- hsa-miR-7151-5p
- hsa-miR-7851-3p
- hsa-miR-8059
- hsa-miR-8089
